# heterotypic cell-cell adhesion

Organism: Homo sapiens
Source: Harmonizome dataset GO Biological Process Annotations 2025
Set type: biological process
Association: gene-biological process associations from curated gene annotations
Measurement: association by literature curation

The attachment of a cell to a cell of a different type via adhesion molecules. (Gene Ontology, GO_0034113)

Genes (31):
CD2, ITGAD, ITGB1, CD58, CD200R1, ITGA4, VCAM1, JAM3, ITGA5, CTNNA3, CD200, CD1D, DSPP, ITGB7, IZUMO1, ITGB2, THY1, DSC3, DSG2, ITGA7, RNASE10, ITGB3, ITGAV, NINJ1, JUP,
PARVA, MADCAM1, CXADR, PKP2, LILRB2, ITGAX

Link: http://amigo.geneontology.org/amigo/term/GO:0034113
